Organism: Mus musculus
Source: Alliance of Genome Resources disease annotations
Evidence codes: IEA electronic annotation

Associated genes (1):
- Tead1 (TEA domain family member 1): implicated via orthology, IEA based on TEAD1 (Hsa)

Disease: Sveinsson chorioretinal atrophy
An eye disease characterized by presence in the fundus of progressive bilateral retinal and choroidal atrophy leading to central vision loss that has material basis in heterozygous mutation in TEAD1 on 11p15.3.
Identifier: DOID:0111228
Synonyms: AA; atrophia areata; helicoidal peripapillary chorioretinal degeneration; helicoid peripapillary chorioretinal degeneration; HPCD; peripapillary chorioretinal degeneration, Icelandic type
Parent terms: is a corneal dystrophy; is a retinal degeneration
